cerebellar ataxia, impaired intellectual development, and dysequilibrium syndrome 4
Rattus norvegicus, Rat Genome Database disease ontology annotations

A cerebellar ataxia, impaired intellectual development, and dysequilibrium syndrome that has material basis in homozygous or compound heterozygous mutation in the ATP8A2 gene on chromosome 13q12.13.

Identifier: DOID:0070559
Synonyms: ATP8A2-RELATED CONDITION; CAMRQ4; CAMRQ syndrome 4; cerebellar ataxia and mental retardation with or without quadrupedal locomotion 4; CEREBELLAR ATAXIA, INTELLECTUAL DISABILITY, AND DYSEQUILIBRIUM SYNDROME 4; cerebellar ataxia, mental retardation, and disequilibrium syndrome 4
Parent terms: is a cerebellar ataxia, impaired intellectual development, and dysequilibrium syndrome
Evidence codes: ISO sequence orthology

Genes annotated directly (1):
- Atp8a2 (ATPase phospholipid transporting 8A2): ISO from OMIM; ISO from ClinVar PMID:25741868
